Organism: Mus musculus
Source: Mouse Genome Informatics, Mammalian Phenotype annotations of single-gene genotypes

Genes whose perturbation gives this phenotype (4):
- Bmncr (bone marrow associated noncoding RNA): Bmncr<tm1.1Xhl>/Bmncr<tm1.1Xhl> PMID:30352426
- Il11 (interleukin 11): Il11<tm1Moto>/Il11<tm1Moto> PMID:36424386
- Mfap2 (microfibrillar-associated protein 2): Mfap2<tm1a(KOMP)Wtsi>/Mfap2<tm1a(KOMP)Wtsi> PMID:27445989
- Ppard (peroxisome proliferator activator receptor delta): Ppard<tm1Dsvg>/Ppard<tm1Dsvg> PMID:25279796

Phenotype: increased bone marrow adipose tissue amount
increased quantity of the bone marrow fat-storing cells/tissue
Identifier: MP:0030009
Synonyms: increased bone marrow adiposity; increased bone marrow fat; increased bone marrow fat amount; increased marrow fat; marrow adipose tissue expansion; MAT expansion
Parent terms: is a abnormal bone marrow adipose tissue amount
